SARAFLOXACIN
Homo sapiens, Probes & Drugs

Targets (5):
- ALDH1A1 (aldehyde dehydrogenase 1 family member A1): biochemical pActivity 4.6
- KDM4E (lysine demethylase 4E): biochemical pActivity 4.6
- LMNA (lamin A/C): biochemical pActivity 5.65
- HPGD (15-hydroxyprostaglandin dehydrogenase): biochemical pActivity 4.55
- HSD17B10 (hydroxysteroid 17-beta dehydrogenase 10): biochemical pActivity 4.6
